MHC class I deficiency
Homo sapiens, GenCC gene-disease validity submissions

Identifier: MONDO:0011476

Genes (4):
- B2M (beta-2-microglobulin): supportive (autosomal recessive, Orphanet) PMID:25702838
- TAP1 (transporter 1, ATP binding cassette subfamily B member): moderate (autosomal recessive, Ambry Genetics); definitive (autosomal recessive, ClinGen) PMID:9952025 PMID:10074495; strong (autosomal recessive, Labcorp Genetics (formerly Invitae)) PMID:10074494 PMID:10074495; supportive (autosomal recessive, Orphanet) PMID:10074494
- TAP2 (transporter 2, ATP binding cassette subfamily B member): moderate (autosomal recessive, Ambry Genetics); definitive (autosomal recessive, ClinGen) PMID:7517574 PMID:9651323; strong (autosomal recessive, Labcorp Genetics (formerly Invitae)) PMID:7517574 PMID:11529920; supportive (autosomal recessive, Orphanet) PMID:10560675
- TAPBP (TAP binding protein): limited (autosomal recessive, Ambry Genetics); moderate (autosomal recessive, ClinGen) PMID:9271576 PMID:10973281; limited (autosomal recessive, Labcorp Genetics (formerly Invitae)) PMID:10973281 PMID:10981964; supportive (autosomal recessive, Orphanet) PMID:12149238
